# dauer body morphology variant WBPhenotype:0001545

Organism: Caenorhabditis elegans
Source: WormEnrichr library RNAi Phenotypes WormBase 2018
Set type: genes associated with a phenotype

Genes (9):
atg-18 atg-7 bec-1 cut-1 cut-3 cut-5 let-70 lgg-1 unc-51
